Organism: Mus musculus
Source: MSigDB 2026.2.Mm, Mammalian Phenotype Ontology

Members (7):
- Akap13 (A kinase anchor protein 13)
- Mymx (myomixer, myoblast fusion factor)
- Svep1 (sushi, von Willebrand factor type A, EGF and pentraxin domain containing 1)
- Nprl3 (nitrogen permease regulator-like 3)
- Cdk13 (cyclin dependent kinase 13)
- Adam17 (a disintegrin and metallopeptidase domain 17)
- Casz1 (castor zinc finger 1)

Gene set: MP_ABNORMAL_NUCHAL_REGION_MORPHOLOGY
any structural anomaly of the posterior region of the neck, including the suboccipital region
Exact source: MP:0012723
